# Hantavirus hemorrhagic fever with renal syndrome

Organism: Danio rerio
Source: Alliance of Genome Resources disease annotations
Evidence codes: IEA electronic annotation

A viral infectious disease that is a hemorrhagic fever, located in kidney, has material basis in Orthohantavirus dobravaense, Orthohantavirus hantanense, Orthohantavirus puumalaense, or Orthohantavirus seoulense, which are carried and transmitted by rodents. The infection has symptom headache, has symptom fever, has symptom muscle pains, has symptom facial flush, has symptom petechiae, has symptom proteinuria, and has symptom renal failure.

Associated genes (10):
- itgb3a (integrin subunit beta 3a): marker via orthology, IEA based on ITGB3 (Hsa)
- mhc2dab (major histocompatibility complex class II DAB gene): implicated via orthology, IEA based on HLA-DRB1 (Hsa), HLA-DRB5 (Hsa)
- il1rl1 (interleukin 1 receptor-like 1): marker via orthology, IEA based on IL1RL1 (Hsa)
- mhc2d8.45b1 (major histocompatibility complex class II d8.45b1): implicated via orthology, IEA based on HLA-DRB1 (Hsa), HLA-DRB5 (Hsa)
- ifng1 (interferon gamma 1): marker via orthology, IEA based on IFNG (Hsa)
- ifng1r (interferon gamma related): marker via orthology, IEA based on IFNG (Hsa)
- mhc2dbb (major histocompatibility complex class II DBB gene): implicated via orthology, IEA based on HLA-DRB1 (Hsa), HLA-DRB5 (Hsa)
- mhc2dcb (major histocompatibility complex class II DCB gene): implicated via orthology, IEA based on HLA-DRB1 (Hsa), HLA-DRB5 (Hsa)
- mhc2dgb (major histocompatibility complex class II DGB gene): implicated via orthology, IEA based on HLA-DRB1 (Hsa), HLA-DRB5 (Hsa)
- itgb3b (integrin subunit beta 3b): marker via orthology, IEA based on ITGB3 (Hsa)

Further genes annotated to more specific terms (2):
- foxp3a (forkhead box P3a)
- foxp3b (forkhead box P3b)

Identifier: DOID:11266
Synonyms: epidemic hemorrhagic fever; hemorrhagic fever renal syndrome; hemorrhagic fever with renal syndrome; hemorrhagic nephroso nephritis; hemorrhagic nephrosonephritis; HFRS
Parent terms: is a syndrome; is a kidney disease; is a Viral Hemorrhagic Fevers; is a Hantavirus Infections
Child terms with annotated genes: Korean hemorrhagic fever (2)
